GIMAP8 (Homo sapiens): relations recorded in curated interaction databases

GIMAP8 interacts with AK1 (BioGRID) [PMID 31536960]; AK2 (BioGRID) [PMID 31536960]; AK3 (BioGRID) [PMID 31536960]; APP (BioGRID) [PMID 21832049]; ATF1 (BioGRID) [PMID 25192599]; COA4 (BioGRID) [PMID 31536960]; CTNNA3 (IntAct/BioGRID) [PMID 28514442, 33961781]; EIF3A (IntAct/BioGRID) [PMID 30021884]; FAHD1 (BioGRID) [PMID 31536960]; FUS (BioGRID) [PMID 25192599]; FXN (BioGRID) [PMID 31536960]; GABARAPL2 (BioGRID) [PMID 31536960]; LRRC45 (BioGRID) [PMID 33961781]; LRRK2 (IntAct) [PMID 24947832]; MTPN (BioGRID) [PMID 31536960]; NUDT19 (BioGRID) [PMID 31536960]; OAS2 (IntAct/BioGRID) [PMID 28514442, 33961781]; PAK6 (BioGRID) [PMID 33961781]; POLR3E (IntAct/BioGRID) [PMID 28514442, 33961781]; PRDX5 (BioGRID) [PMID 31536960]; PTRHD1 (BioGRID) [PMID 31536960]; RNF123 (BioGRID) [PMID 29676528]; SRP54 (IntAct/BioGRID) [PMID 28514442, 33961781]; SRP68 (IntAct/BioGRID) [PMID 28514442, 33961781]; SRP72 (BioGRID) [PMID 33961781].
GIMAP8 interacts with TCOF1 (BioGRID) [PMID 31536960]; TXN (BioGRID) [PMID 31536960]; TXN2 (BioGRID) [PMID 31536960]; TXNDC12 (BioGRID) [PMID 31536960].